Organism: Homo sapiens
Source: Enrichr library GWAS Catalog 2025
Set type: genes mapped to variants associated with a trait
Resource: https://www.ebi.ac.uk/gwas

Genes (9):
C7 PRG4 SHANK1 PCMTD2 B4GALT4 LEKR1 DLGAP2 WWOX MDFIC

Gene list: CLOZAPINE-INDUCED CYTOTOXICITY
